Relations of Homo sapiens HSPA1B in curated interaction databases, through Pathway Commons (part 2 of 3)

HSPA1B interacts with H2BC11 (BioGRID) [PMID 32687490]; H2BC18 (BioGRID) [PMID 32687490]; H3C13 (BioGRID) [PMID 29104064]; H3C14 (BioGRID) [PMID 29104064]; H3C15 (BioGRID) [PMID 29104064]; H4C1 (BioGRID) [PMID 27248496, 30804502]; H4C11 (BioGRID) [PMID 27248496, 30804502]; H4C12 (BioGRID) [PMID 27248496, 30804502]; H4C13 (BioGRID) [PMID 27248496, 30804502]; H4C14 (BioGRID) [PMID 27248496, 30804502]; H4C15 (BioGRID) [PMID 27248496, 30804502]; H4C16 (BioGRID) [PMID 27248496, 30804502]; H4C2 (BioGRID) [PMID 27248496, 30804502]; H4C3 (BioGRID) [PMID 27248496, 30804502]; H4C4 (BioGRID) [PMID 27248496, 30804502]; H4C5 (BioGRID) [PMID 27248496, 30804502]; H4C6 (BioGRID) [PMID 27248496, 30804502]; H4C8 (BioGRID) [PMID 27248496, 30804502]; H4C9 (BioGRID) [PMID 27248496, 30804502]; HADHA (BioGRID) [PMID 32687490]; HAP1 (BioGRID) [PMID 10629618]; HAT1 (BioGRID) [PMID 22863883, 32687490]; HAUS1 (BioGRID) [PMID 23443559, 33961781]; HAUS2 (BioGRID) [PMID 23443559]; HAUS4 (BioGRID) [PMID 33961781].
HSPA1B interacts with HBA1 (DIP) [PMID 25156257]; HBA2 (DIP) [PMID 25156257]; HBB (DIP) [PMID 25156257]; HCFC1 (BioGRID/HPRD) [PMID 12670868, 32687490]; HCK (BioGRID) [PMID 31980649]; HDAC1 (BioGRID/HPRD) [PMID 12670868, 31980649, 34709266, 35831314]; HDAC2 (HPRD) [PMID 12670868]; HDAC4 (BioGRID) [PMID 27684187]; HDAC5 (BioGRID) [PMID 21081666]; HDAC6 (BioGRID) [PMID 26643866, 35676659]; HDGF (BioGRID) [PMID 32687490]; HDGFL2 (BioGRID) [PMID 32687490]; HDLBP (BioGRID) [PMID 33961781]; HEATR6 (BioGRID) [PMID 32687490]; HEBP1 (BioGRID) [PMID 32687490]; HEMGN (IntAct/BioGRID) [PMID 22712502, 24740910]; HEXIM1 (HPRD) [PMID 12670868]; HEY1 (BioGRID) [PMID 27129302, 33961781]; HEY2 (BioGRID) [PMID 33961781]; HGS (BioGRID) [PMID 33961781]; HIKESHI (IntAct) [PMID 22541429]; HINT1 (BioGRID) [PMID 32687490]; HIP1 (BioGRID) [PMID 32687490]; HIP1R (BioGRID) [PMID 32687490]; HIPK2 (BioGRID) [PMID 27787517].
HSPA1B interacts with HIVEP1 (BioGRID) [PMID 21988832]; HMCES (BioGRID) [PMID 33961781]; HMG20A (BioGRID) [PMID 35831314]; HMG20B (BioGRID) [PMID 35831314]; HMGA1 (IntAct/BioGRID) [PMID 18850631]; HMGCS1 (BioGRID) [PMID 32687490]; HMGN2 (BioGRID) [PMID 32687490]; HNRNPA1 (BioGRID) [PMID 25324306, 35831314]; HNRNPA2B1 (BioGRID) [PMID 32687490, 35271311, 35831314]; HNRNPAB (BioGRID) [PMID 35831314]; HNRNPC (BioGRID) [PMID 35831314]; HNRNPD (BioGRID/HPRD) [PMID 10205060, 35831314]; HNRNPDL (BioGRID) [PMID 32687490]; HNRNPF (BioGRID) [PMID 35831314]; HNRNPL (BioGRID) [PMID 35831314]; HNRNPM (BioGRID) [PMID 32687490]; HNRNPR (IntAct/BioGRID) [PMID 20808282, 35831314]; HNRNPU (BioGRID) [PMID 32687490, 35831314]; HNRNPUL1 (BioGRID) [PMID 32687490]; HSBP1 (HPRD) [PMID 9649501]; HSD17B10 (BioGRID) [PMID 32687490]; HSD17B11 (BioGRID) [PMID 32687490]; HSF1 (BioGRID/HPRD) [PMID 1628823, 9499401, 9699716, 21784850, 33961781, 35831314 and 1 more]; HSF2 (BioGRID) [PMID 33961781]; HSP90AA1 (IntAct/BioGRID/HPRD) [PMID 9261129, 11413142, 11912194, 12093808, 12670868, 12853476 and 8 more].
HSPA1B interacts with HSP90AB1 (IntAct/BioGRID/HPRD) [PMID 16263121, 22939629, 32687490]; HSPA1A (IntAct) [PMID 18555782]; HSPA1L (BioGRID) [PMID 22939629, 32687490, 33957083, 33961781]; HSPA2 (BioGRID) [PMID 22939629, 33957083]; HSPA4 (BioGRID) [PMID 32687490, 33957083, 35271311]; HSPA5 (DIP/BioGRID/HPRD) [PMID 16212417, 17184779, 20543829, 22863883, 22939629, 26496610 and 2 more]; HSPA6 (BioGRID) [PMID 22863883, 22939629, 33957083, 35831314]; HSPA8 (BioGRID/HPRD) [PMID 10205060, 12670868, 22863883, 22939629, 25864199, 27684187 and 2 more]; HSPA9 (BioGRID/HPRD) [PMID 16212417, 17184779, 32687490, 35831314]; HSPB1 (BioGRID/HPRD) [PMID 17184779, 35831314]; HSPBP1 (BIND/IntAct/BioGRID/HPRD) [PMID 9830037, 15694338, 16713569, 26264872, 33957083, 33961781 and 1 more]; HSPD1 (DIP/BioGRID/HPRD) [PMID 8776728, 16212417, 22939629, 35831314]; HSPE1 (BioGRID) [PMID 32687490]; HSPH1 (BioGRID/HPRD) [PMID 16263121, 32687490, 35271311]; HTT (IntAct/BioGRID) [PMID 25959826]; HUWE1 (BioGRID) [PMID 32687490]; HYOU1 (BioGRID) [PMID 32687490]; HYPK (BioGRID) [PMID 23272104]; IARS1 (BioGRID) [PMID 32687490, 35831314]; IARS2 (BioGRID/HPRD) [PMID 16263121, 32687490]; ID2 (BioGRID) [PMID 26735018]; IDH1 (BioGRID) [PMID 32687490]; IDH3A (BioGRID) [PMID 32687490]; IFI16 (BioGRID) [PMID 31665637]; IFIT3 (IntAct) [PMID 30833792].
HSPA1B interacts with IFT74 (BioGRID) [PMID 32687490]; IGBP1 (BioGRID) [PMID 32687490]; IGF1R (BioGRID) [PMID 35384245]; IGF2BP1 (DIP) [PMID 20543829]; IGF2BP2 (BioGRID) [PMID 32687490]; IKBKG (BioGRID/HPRD) [PMID 11877453]; ILDR1 (BioGRID) [PMID 33961781]; ILF2 (IntAct/BioGRID) [PMID 20808282, 35831314]; ILF3 (IntAct/BioGRID) [PMID 20808282, 35831314]; ILK (BioGRID) [PMID 32687490]; ILKAP (BioGRID) [PMID 32687490]; ILRUN (BioGRID) [PMID 33961781]; IMPDH1 (IntAct) [PMID 14638689]; IMPDH2 (BioGRID) [PMID 34079125]; INF2 (BioGRID) [PMID 32687490, 33961781]; ING3 (HPRD) [PMID 12963728]; INKA2 (BioGRID) [PMID 31081062]; INO80 (BioGRID) [PMID 33658435]; INPPL1 (BioGRID) [PMID 19380743]; INS (BioGRID) [PMID 29764935]; INSIG1 (BioGRID) [PMID 32322062]; INSIG2 (BioGRID) [PMID 19815544, 32322062]; INSR (BioGRID) [PMID 35384245]; INSRR (BioGRID) [PMID 35384245]; IPO8 (BioGRID) [PMID 32687490].
HSPA1B interacts with IRF1 (BioGRID) [PMID 23729439]; IRF2BP1 (BioGRID) [PMID 33961781]; IRF2BP2 (BioGRID) [PMID 33961781]; IRF2BPL (BioGRID) [PMID 32687490]; IRS4 (HPRD) [PMID 11912194]; ISG15 (BioGRID) [PMID 16009940, 33024031]; IST1 (BioGRID) [PMID 32687490]; ITCH (BioGRID) [PMID 32687490]; ITFG1 (BioGRID) [PMID 25437307]; ITGA4 (BioGRID) [PMID 22623428]; ITGA6 (BioGRID) [PMID 32687490]; ITGAM (BioGRID) [PMID 32687490]; ITGB1 (BioGRID) [PMID 32687490]; IVD (BioGRID) [PMID 32687490]; JPT1 (BioGRID) [PMID 32687490]; JPT2 (BioGRID) [PMID 32687490]; JUN (IntAct) [PMID 25609649]; JUP (BioGRID) [PMID 32687490]; KARS1 (BioGRID) [PMID 32687490, 35831314]; KAT5 (HPRD) [PMID 12963728]; KAT6A (BioGRID) [PMID 36180891]; KATNA1 (BioGRID) [PMID 23904609]; KBTBD4 (BioGRID) [PMID 33417871]; KCNH2 (BioGRID) [PMID 27998983]; KCTD15 (BioGRID) [PMID 33961781].
HSPA1B interacts with KCTD9 (BioGRID) [PMID 36055981]; KDM1A (BioGRID) [PMID 16140033, 34079125, 34709266, 35831314]; KDR (BioGRID) [PMID 35384245]; KHSRP (BioGRID) [PMID 32687490]; KIAA1143 (BioGRID) [PMID 32687490]; KIAA1549 (BioGRID) [PMID 17979178, 27684187, 31980649]; KIAA1671 (BioGRID) [PMID 33961781]; KIF11 (BioGRID) [PMID 33961781]; KIF21A (BioGRID) [PMID 32687490]; KIF23 (BioGRID) [PMID 32687490]; KIF5B (BioGRID) [PMID 32687490, 35831314]; KLC1 (BioGRID) [PMID 35831314]; KLHL34 (BioGRID) [PMID 28514442, 33961781]; KNL1 (BioGRID) [PMID 32687490, 33961781]; KNSTRN (BioGRID) [PMID 24718257]; KPLCE (BioGRID) [PMID 32687490]; KPNA5 (IntAct) [PMID 25158218]; KPRP (BioGRID) [PMID 32687490]; KRT1 (HPRD) [PMID 16212417]; KRT18 (BioGRID/HPRD) [PMID 7529764, 16212417, 32687490]; KRT7 (HPRD) [PMID 11888936]; KRT78 (BioGRID) [PMID 32687490]; KRT8 (HPRD) [PMID 16212417]; KRT9 (HPRD) [PMID 16212417]; KRTAP13-3 (BioGRID) [PMID 33961781].
HSPA1B interacts with KTN1 (BioGRID) [PMID 32687490]; LAMC1 (BioGRID) [PMID 32687490]; LAMP1 (BioGRID) [PMID 32687490]; LAMP2 (BioGRID) [PMID 32687490]; LAMTOR1 (BioGRID) [PMID 34079125]; LARP7 (BioGRID) [PMID 26725010]; LARS1 (BioGRID) [PMID 35831314]; LASP1 (BioGRID) [PMID 32687490, 33961781]; LCK (BioGRID) [PMID 31980649, 34079125]; LDB3 (BioGRID) [PMID 26186194, 28514442, 33961781]; LDHA (BioGRID/HPRD) [PMID 16263121, 32687490]; LGALS1 (BioGRID) [PMID 32687490]; LGALS3BP (BioGRID) [PMID 23443559]; LHPP (BioGRID) [PMID 33948363]; LIG1 (BioGRID) [PMID 33961781]; LIMA1 (BioGRID) [PMID 32687490]; LIMD1 (BioGRID) [PMID 33961781]; LIME1 (BioGRID) [PMID 33961781]; LIN54 (BioGRID) [PMID 32687490]; LMAN1 (BioGRID) [PMID 22337587]; LMNA (HPRD) [PMID 16212417]; LMNB1 (BioGRID) [PMID 32687490]; LMTK2 (BioGRID) [PMID 35384245]; LMTK3 (BioGRID) [PMID 35384245]; LNPK (BioGRID) [PMID 34079125].
HSPA1B interacts with LOX (IntAct) [PMID 21536655]; LOXL4 (BioGRID) [PMID 33961781]; LPCAT1 (BioGRID) [PMID 32687490]; LPP (BioGRID) [PMID 32687490]; LRCH2 (BioGRID) [PMID 33961781]; LRFN4 (IntAct) [PMID 22677168]; LRPPRC (BioGRID) [PMID 32687490]; LRRC28 (BioGRID) [PMID 26186194]; LRRC40 (BioGRID) [PMID 33961781]; LRRC47 (BioGRID) [PMID 32687490]; LRRC8E (BioGRID) [PMID 33961781]; LRRK2 (IntAct/BioGRID) [PMID 29519959, 31046837]; LTK (BioGRID) [PMID 35384245]; LUZP1 (BioGRID) [PMID 33961781]; LYPLA2 (BioGRID) [PMID 32687490]; M6PR (BioGRID) [PMID 32687490]; MACROH2A1 (BioGRID) [PMID 32687490]; MAD1L1 (BioGRID) [PMID 33961781]; MAD2L1 (BioGRID) [PMID 32687490]; MAGEA3 (BioGRID) [PMID 31267705]; MAGEA4 (BioGRID) [PMID 32687490]; MAGED1 (BioGRID) [PMID 32687490]; MAGED2 (BioGRID) [PMID 32687490]; MAGOH (IntAct/BioGRID) [PMID 23084401]; MANF (BioGRID) [PMID 32687490].
HSPA1B interacts with MAP1A (BioGRID) [PMID 33961781]; MAP1B (BioGRID) [PMID 32687490, 35777956]; MAP1LC3A (IntAct/BioGRID) [PMID 20562859, 22963397]; MAP1LC3B (IntAct) [PMID 20562859]; MAP2K1 (IntAct/BioGRID) [PMID 17979178]; MAP2K2 (BioGRID) [PMID 31980649, 33961781]; MAP2K3 (BioGRID) [PMID 31980649]; MAP2K5 (BioGRID) [PMID 31980649]; MAP3K13 (BioGRID) [PMID 36736316]; MAP3K14 (IntAct/BioGRID) [PMID 31980649]; MAP3K20 (BioGRID) [PMID 33961781]; MAP3K21 (BioGRID) [PMID 28757353]; MAP3K5 (BioGRID/HPRD) [PMID 12391142]; MAP3K7 (BioGRID) [PMID 33961781]; MAP4 (BioGRID) [PMID 32687490, 35831314]; MAP4K3 (BioGRID) [PMID 36736316]; MAP4K5 (BioGRID) [PMID 36736316]; MAPK1 (BioGRID) [PMID 32687490]; MAPK14 (BioGRID) [PMID 31980649]; MAPK3 (BioGRID) [PMID 31980649]; MAPK7 (BioGRID) [PMID 31980649]; MAPK8IP2 (BioGRID) [PMID 25814554]; MAPKAPK2 (IntAct/BioGRID) [PMID 30021884]; MAPRE1 (BioGRID) [PMID 24552808]; MAPRE2 (BioGRID) [PMID 33961781].
HSPA1B interacts with MAPT (IntAct/BioGRID) [PMID 21985244, 23271055, 23554879, 33961781]; MARCKSL1 (BioGRID) [PMID 32687490]; MARK1 (HPRD) [PMID 16306228]; MARK2 (HPRD) [PMID 16306228]; MARK3 (HPRD) [PMID 16306228]; MARK4 (HPRD) [PMID 16306228]; MARS1 (BioGRID) [PMID 35831314]; MAT2A (BioGRID) [PMID 32687490, 35831314]; MATR3 (BioGRID) [PMID 29511296, 29884807]; MAVS (BioGRID) [PMID 32687490]; MAX (BioGRID) [PMID 20946988]; MB21D2 (BioGRID) [PMID 33961781]; MBNL1 (BioGRID) [PMID 33961781]; MCCC1 (BioGRID) [PMID 32687490]; MCL1 (BioGRID) [PMID 23341456]; MCM2 (IntAct/BioGRID) [PMID 20808282, 25963833]; MCM3 (IntAct) [PMID 20808282]; MCM4 (IntAct) [PMID 20808282]; MCM5 (IntAct/BioGRID) [PMID 20808282, 25963833, 32687490]; MCM6 (IntAct/BioGRID) [PMID 20808282, 32687490]; MCM7 (IntAct/BioGRID) [PMID 20808282, 32687490]; MCRIP2 (BioGRID) [PMID 33961781]; MDH1 (BioGRID/HPRD) [PMID 16263121, 32687490]; MDH2 (BioGRID) [PMID 32687490]; ME2 (BioGRID) [PMID 32687490].
HSPA1B interacts with MEAF6 (HPRD) [PMID 12963728]; MED12 (BioGRID) [PMID 27684187]; MERTK (BioGRID) [PMID 35384245]; MET (BioGRID) [PMID 35384245]; METAP1 (BioGRID) [PMID 32687490]; METTL14 (IntAct/BioGRID) [PMID 29507755]; METTL21A (BioGRID) [PMID 23349634, 33961781]; METTL3 (IntAct/BioGRID) [PMID 29507755]; MFHAS1 (IntAct) [PMID 24286120]; MID1IP1 (BioGRID) [PMID 33961781]; MISP (BioGRID) [PMID 32687490]; MLST8 (BioGRID) [PMID 33961781]; MME (IntAct/BioGRID) [PMID 17342744]; MOB4 (BioGRID) [PMID 33961781]; MOGS (BioGRID) [PMID 32687490]; MORF4L1 (IntAct/HPRD) [PMID 12963728, 20808282]; MORF4L2 (IntAct/HPRD) [PMID 12963728, 20808282]; MOS (HPRD) [PMID 10376524]; MOV10 (DIP) [PMID 20543829]; MRC2 (BioGRID) [PMID 32687490]; MRE11 (IntAct/BioGRID) [PMID 20808282, 32687490]; MRGBP (HPRD) [PMID 12963728]; MRPL12 (BioGRID) [PMID 32687490]; MRPL58 (IntAct) [PMID 20186120]; MRPS18B (BioGRID) [PMID 32687490].
HSPA1B interacts with MRPS23 (BioGRID) [PMID 32687490]; MRPS28 (BioGRID) [PMID 32687490]; MRTFA (BioGRID) [PMID 33961781]; MRTFB (BioGRID) [PMID 32687490, 33961781]; MSH6 (BioGRID) [PMID 32687490]; MSR1 (BioGRID/HPRD) [PMID 11785981]; MST1R (BioGRID) [PMID 35384245]; MSX2 (BioGRID) [PMID 35356984]; MT-ATP6 (BioGRID) [PMID 32687490]; MTA2 (BioGRID) [PMID 32687490]; MTAP (BioGRID) [PMID 32687490]; MTF1 (BioGRID) [PMID 28416769]; MTHFD1 (HPRD) [PMID 16263121]; MTNAP1 (BioGRID) [PMID 35271311]; MTUS1 (BioGRID) [PMID 32687490]; MUSK (BioGRID) [PMID 35384245]; MVD (BioGRID) [PMID 32687490]; MVP (BioGRID) [PMID 32687490]; MXRA7 (BioGRID) [PMID 32687490]; MYBPC2 (IntAct/BioGRID) [PMID 23414517]; MYC (IntAct/BioGRID) [PMID 21150319, 35013218, 36424410]; MYCN (BioGRID) [PMID 35013218]; MYG1 (BioGRID/HPRD) [PMID 16263121, 32687490]; MYH10 (BioGRID) [PMID 32687490]; MYH9 (BioGRID/HPRD) [PMID 16263121, 22939629, 32687490].
HSPA1B interacts with MYL12A (BioGRID) [PMID 35831314]; MYL12B (BioGRID) [PMID 32687490]; MYLK2 (BioGRID) [PMID 31980649]; MYO1C (BioGRID) [PMID 32687490]; MYOF (BioGRID) [PMID 32687490]; MYSM1 (BioGRID) [PMID 17707232]; MYZAP (BioGRID) [PMID 33961781]; MZT2A (BioGRID) [PMID 33961781]; MZT2B (BioGRID) [PMID 33961781]; N4BP2 (BioGRID) [PMID 33961781]; NAA15 (BioGRID) [PMID 32687490]; NAA25 (BioGRID) [PMID 32687490]; NAA40 (BioGRID) [PMID 33916271]; NAB2 (BioGRID) [PMID 32687490]; NACA (BioGRID) [PMID 32687490]; NAE1 (BioGRID) [PMID 32687490]; NANP (BioGRID) [PMID 32687490]; NANS (HPRD) [PMID 16263121]; NAP1L4 (BioGRID) [PMID 32687490]; NAPA (IntAct) [PMID 28877994]; NAPG (IntAct/BioGRID) [PMID 28877994, 32687490]; NASP (BioGRID) [PMID 32687490]; NCAPH (BioGRID) [PMID 32687490]; NCBP1 (BioGRID) [PMID 35831314]; NCBP3 (BioGRID) [PMID 34079125].
HSPA1B interacts with NCL (BioGRID) [PMID 32687490, 35831314]; NCOR1 (BioGRID) [PMID 33961781]; NCOR2 (BioGRID) [PMID 32687490]; NDN (BioGRID) [PMID 32529326]; NDRG2 (BioGRID) [PMID 33961781]; NDUFA2 (BioGRID) [PMID 32687490]; NDUFV3 (BioGRID) [PMID 32687490]; NECTIN2 (BioGRID) [PMID 32687490]; NEDD1 (BioGRID) [PMID 23443559, 33961781]; NEDD8 (BioGRID) [PMID 21145461, 34642328]; NEK8 (BioGRID) [PMID 26638075]; NEXN (BioGRID) [PMID 32687490]; NFATC2 (BioGRID) [PMID 27637333]; NFKB1 (IntAct/BioGRID/HPRD) [PMID 9250404, 25609649, 32687490]; NFKBIE (BioGRID) [PMID 32687490]; NFX1 (BioGRID) [PMID 17267499, 31059266]; NGLY1 (BioGRID) [PMID 32687490]; NHLRC2 (BioGRID) [PMID 30397336]; NHP2 (BioGRID) [PMID 32687490]; NINL (BioGRID) [PMID 26638075]; NIPSNAP2 (HPRD) [PMID 16212417]; NME1 (BioGRID) [PMID 31980649]; NME2 (BioGRID) [PMID 31980649]; NME3 (BioGRID) [PMID 32687490]; NME7 (BioGRID) [PMID 32687490].
HSPA1B interacts with NMRAL1 (BioGRID) [PMID 31796584]; NNMT (BioGRID) [PMID 32687490]; NNT (BioGRID) [PMID 32687490]; NOC3L (BioGRID) [PMID 32687490]; NOD1 (IntAct) [PMID 16083881]; NOLC1 (BioGRID) [PMID 32687490]; NOM1 (IntAct) [PMID 21576267]; NONO (BioGRID) [PMID 22939629, 32687490]; NOP2 (BioGRID) [PMID 32687490]; NOP58 (BioGRID) [PMID 32687490]; NPEPPS (BioGRID) [PMID 32687490]; NPHP4 (BioGRID) [PMID 26638075]; NPLOC4 (BioGRID) [PMID 32687490]; NPM1 (BioGRID) [PMID 32687490, 34079125]; NQO1 (HPRD) [PMID 11821413]; NR2C2 (BioGRID) [PMID 30463901]; NR3C1 (IntAct/BioGRID/HPRD) [PMID 9261129, 12093808, 24949977, 32687490]; NR4A1 (BioGRID) [PMID 33087562]; NR5A1 (IntAct) [PMID 24635384]; NSFL1C (BioGRID) [PMID 22863883]; NSRP1 (BioGRID) [PMID 35831314]; NTM (BioGRID) [PMID 32687490]; NTMT1 (BioGRID) [PMID 32687490]; NTRK1 (BioGRID) [PMID 25921289, 35384245]; NTRK2 (BioGRID) [PMID 35384245].
HSPA1B interacts with NTRK3 (BioGRID) [PMID 35384245]; NUAK1 (HPRD) [PMID 16306228]; NUAK2 (HPRD) [PMID 16306228]; NUCKS1 (BioGRID) [PMID 32687490]; NUDC (BioGRID) [PMID 32687490]; NUDCD1 (BioGRID) [PMID 32687490]; NUDCD2 (BioGRID) [PMID 32665550]; NUDT21 (BioGRID) [PMID 32687490]; NUDT3 (BioGRID) [PMID 33961781]; NUDT4 (BioGRID) [PMID 32687490]; NUDT5 (BioGRID) [PMID 32687490]; NUMA1 (HPRD) [PMID 16263121]; NUMB (BioGRID) [PMID 32687490]; NUP155 (BioGRID) [PMID 32687490]; NUP205 (BioGRID) [PMID 32687490]; NUP214 (BioGRID) [PMID 32687490]; NUP50 (BioGRID) [PMID 32687490]; NUP93 (BioGRID) [PMID 32687490]; NUP98 (BioGRID) [PMID 32687490]; NXF1 (BioGRID) [PMID 32687490]; OCIAD1 (BioGRID) [PMID 32687490]; OGT (BioGRID) [PMID 32994395]; OLA1 (BioGRID) [PMID 32687490]; ONECUT1 (BIND) [PMID 14988562]; OPTN (BioGRID) [PMID 32687490].
HSPA1B interacts with OR10A4 (BioGRID) [PMID 33961781]; ORC2 (IntAct) [PMID 20808282]; OSBPL10 (BioGRID) [PMID 32687490]; OTUB1 (IntAct/BioGRID) [PMID 26752685]; OTUD5 (BioGRID) [PMID 33961781]; OXR1 (BioGRID) [PMID 33961781]; OXSR1 (BioGRID) [PMID 32687490, 33961781]; P4HA1 (BioGRID) [PMID 32687490]; PA2G4 (BioGRID) [PMID 19037095]; PABPC1 (BioGRID/HPRD) [PMID 10205060, 32687490, 35831314]; PABPC4 (BioGRID) [PMID 35831314]; PABPN1 (BioGRID) [PMID 35831314]; PACSIN1 (BioGRID) [PMID 19041431]; PACSIN2 (BioGRID) [PMID 19041431]; PACSIN3 (BioGRID) [PMID 19041431]; PAFAH1B1 (BioGRID) [PMID 32687490]; PAGE4 (BioGRID) [PMID 32698014]; PAICS (BioGRID) [PMID 32687490]; PAIP1 (BioGRID) [PMID 32687490]; PAK1 (BioGRID) [PMID 31980649]; PAK2 (BioGRID) [PMID 33961781]; PALLD (BioGRID) [PMID 32687490, 33961781]; PALS1 (BioGRID) [PMID 33961781]; PAN2 (BioGRID) [PMID 23398456]; PARP1 (BioGRID) [PMID 27787517, 32687490].
HSPA1B interacts with PARP10 (BioGRID) [PMID 32687490]; PATL1 (BioGRID) [PMID 33961781]; PAWR (BioGRID) [PMID 32687490]; PAX8 (IntAct) [PMID 20195357]; PAXIP1 (BioGRID) [PMID 33961781]; PAXX (BioGRID) [PMID 32687490]; PC (BioGRID) [PMID 32687490]; PCBP1 (BioGRID) [PMID 32687490, 35102251]; PCBP2 (BioGRID) [PMID 32687490]; PCCA (BioGRID) [PMID 32687490]; PCDH7 (BioGRID) [PMID 36762613]; PCGF2 (DIP) [PMID 20543829]; PCGF6 (DIP) [PMID 20543829]; PCMT1 (BioGRID) [PMID 32687490]; PCNP (BioGRID) [PMID 32687490]; PCYOX1 (BioGRID) [PMID 32687490]; PDAP1 (BioGRID) [PMID 32687490]; PDCD11 (BioGRID) [PMID 32687490]; PDE12 (BioGRID) [PMID 32687490]; PDGFRA (BioGRID) [PMID 35384245]; PDGFRB (BioGRID) [PMID 35384245]; PDHB (BioGRID) [PMID 32687490]; PDIA3 (BioGRID) [PMID 32687490, 33957083, 35831314]; PDIA4 (BioGRID) [PMID 32687490]; PDLIM4 (BioGRID) [PMID 32687490].
HSPA1B interacts with PDLIM5 (BioGRID) [PMID 33961781, 35831314]; PDLIM7 (BioGRID) [PMID 32687490]; PDPK1 (BioGRID) [PMID 31980649]; PDPR (BioGRID) [PMID 32687490]; PEBP1 (BioGRID) [PMID 32687490]; PELI3 (BioGRID) [PMID 33961781]; PELO (BioGRID) [PMID 32687490]; PELP1 (BioGRID) [PMID 32687490]; PEX11B (BioGRID) [PMID 32687490]; PEX14 (BioGRID) [PMID 32687490]; PEX5 (BioGRID/HPRD) [PMID 11415446, 33961781]; PFKL (BioGRID) [PMID 35831314]; PGAM1 (BioGRID) [PMID 32687490]; PGAM5 (IntAct/BioGRID/HPRD) [PMID 16169070]; PGD (BioGRID) [PMID 32687490]; PGK1 (BioGRID/HPRD) [PMID 16263121, 32687490]; PGR (BioGRID) [PMID 11809754]; PHACTR4 (BioGRID) [PMID 33961781]; PHB1 (BioGRID) [PMID 27025967, 32687490]; PHC1 (HPRD) [PMID 12167701]; PHC2 (DIP/HPRD) [PMID 12167701, 20543829]; PHF6 (BioGRID) [PMID 32687490]; PHGDH (IntAct/BioGRID) [PMID 28877994, 32687490]; PHLPP1 (BioGRID) [PMID 33397691]; PI4KB (BioGRID) [PMID 33961781].
HSPA1B interacts with PIAS1 (BioGRID) [PMID 34537242]; PIH1D1 (BioGRID) [PMID 28515276]; PIK3C3 (BioGRID) [PMID 23569248]; PIK3R2 (BioGRID) [PMID 19380743]; PINK1 (BioGRID) [PMID 23885119, 31300519]; PIP5K1A (BioGRID) [PMID 32687490]; PIPOX (HPRD) [PMID 16212417]; PITHD1 (BioGRID) [PMID 33961781]; PITPNB (BioGRID) [PMID 32687490]; PKHD1L1 (DIP) [PMID 20543829]; PKM (BioGRID/HPRD) [PMID 16263121, 32687490, 34951719]; PKP1 (BioGRID) [PMID 32687490]; PLAA (BioGRID) [PMID 32687490]; PLCD4 (BioGRID) [PMID 33961781]; PLD2 (BioGRID) [PMID 35007762]; PLD3 (BioGRID) [PMID 35007762]; PLD5 (BioGRID) [PMID 35007762]; PLD6 (BioGRID) [PMID 35007762]; PLEKHA4 (BioGRID) [PMID 31091453]; PLEKHA7 (IntAct) [PMID 28877994]; PLG (BioGRID) [PMID 17206383]; PLIN3 (BioGRID) [PMID 32687490]; PLK1 (IntAct) [PMID 21887822]; PLK4 (BioGRID) [PMID 36736316]; PLOD1 (BioGRID) [PMID 35831314].
HSPA1B interacts with PLRG1 (BioGRID) [PMID 32687490]; PML (BioGRID) [PMID 34795231]; PNPLA5 (BioGRID) [PMID 33961781]; POC5 (BioGRID) [PMID 33961781]; PODXL (BioGRID) [PMID 32687490]; POLDIP3 (BioGRID) [PMID 32687490]; POLR2E (HPRD) [PMID 16212417]; POLR2M (BioGRID) [PMID 33961781]; POT1 (BioGRID) [PMID 21044950]; PPA1 (BioGRID) [PMID 35831314]; PPARG (BioGRID) [PMID 30699358]; PPIA (BioGRID) [PMID 25678563, 32687490]; PPID (BioGRID) [PMID 21146485, 32687490]; PPIP5K2 (BioGRID) [PMID 33961781]; PPL (BioGRID) [PMID 32687490]; PPP1CB (BioGRID) [PMID 35831314]; PPP1R12A (BioGRID) [PMID 33961781, 35831314]; PPP1R15A (IntAct/HPRD) [PMID 12724406, 29109149]; PPP1R2 (BioGRID) [PMID 33961781]; PPP2CA (BioGRID/HPRD) [PMID 16306228, 32687490]; PPP2R1A (BioGRID) [PMID 23443559, 32687490, 35831314]; PPP2R1B (HPRD) [PMID 16306228]; PPP2R2A (HPRD) [PMID 16306228]; PPP2R2B (IntAct) [PMID 19156129]; PPP5C (IntAct/BioGRID) [PMID 21360678, 32687490].
HSPA1B interacts with PPP6C (BioGRID) [PMID 27684187]; PPP6R1 (BioGRID) [PMID 33961781]; PPP6R2 (BioGRID) [PMID 33961781]; PPT1 (BioGRID) [PMID 26217791]; PPWD1 (BioGRID) [PMID 33961781]; PRDX2 (BioGRID) [PMID 32687490]; PRDX4 (BioGRID) [PMID 32687490]; PRDX6 (BioGRID) [PMID 32687490]; PRKAA1 (HPRD) [PMID 16306228]; PRKAB1 (HPRD) [PMID 16306228]; PRKAB2 (HPRD) [PMID 16306228]; PRKAG1 (BioGRID/HPRD) [PMID 16306228, 32687490]; PRKAR2A (BioGRID) [PMID 32687490, 35831314]; PRKCA (BioGRID/HPRD) [PMID 12080070, 31980649, 35831314]; PRKCE (BioGRID) [PMID 31980649]; PRKCG (BioGRID) [PMID 31980649]; PRKCI (BioGRID) [PMID 31980649]; PRKCSH (BioGRID) [PMID 32687490]; PRKCZ (BioGRID) [PMID 31980649]; PRKDC (IntAct/HPRD) [PMID 16263121, 20808282]; PRKN (BioGRID/HPRD) [PMID 12150907, 24244333, 32929329, 35256949, 35509820, 35987950]; PRMT1 (BioGRID) [PMID 34728620]; PRMT8 (BioGRID) [PMID 18320585]; PROCR (BioGRID) [PMID 32687490]; PRPF19 (BioGRID) [PMID 35831314].
HSPA1B interacts with PRPF40A (BioGRID) [PMID 32687490]; PRPF8 (BioGRID) [PMID 28515276, 32687490]; PRPH (BioGRID) [PMID 34079125]; PRR5 (IntAct) [PMID 17461779]; PRRC2C (BioGRID) [PMID 33961781]; PRUNE1 (BioGRID) [PMID 33961781]; PRXL2A (BioGRID) [PMID 33961781]; PSAT1 (HPRD) [PMID 16263121]; PSMA3 (BioGRID) [PMID 30009671]; PSMA4 (BioGRID) [PMID 32687490]; PSMA5 (BioGRID) [PMID 32687490]; PSMB1 (BioGRID) [PMID 32687490]; PSMB2 (BioGRID) [PMID 32723828]; PSMB3 (BioGRID) [PMID 32687490]; PSMB5 (HPRD) [PMID 16263121]; PSMC3 (BioGRID) [PMID 35831314]; PSMC4 (BioGRID) [PMID 32687490]; PSMC5 (BioGRID) [PMID 27477512, 32687490]; PSMC6 (BioGRID) [PMID 35831314]; PSMD10 (BioGRID) [PMID 35831314]; PSMD11 (BioGRID) [PMID 32687490, 35831314]; PSMD12 (BioGRID) [PMID 32687490]; PSMD13 (BioGRID) [PMID 35831314]; PSMD14 (BioGRID) [PMID 28821611, 30745168, 32723828, 35530310]; PSMD2 (BioGRID) [PMID 32687490].